tendinitis
Homo sapiens, Harmonizome dataset DISEASES Text-mining Gene-Disease Association Evidence Scores

Set type: disease
Association: gene-disease associations from automated text-mining of biomedical literature
Measurement: association by text-mining

Genes (61):
LHB, OR2M3, COMP, CRP, PHB2, SIK1, EPB41L1, SPAG5, MMP13, CFL1, MMP3, CCL8, TNFRSF1B, DCN, NOTCH1, CAMP, CTNNBIP1, HDAC11, CREG1, RNASE2, B2M, COL10A1, ABCB6, PDIA3, MRAP,
CTSK, RGMA, SRMS, IGF1, MATK, CD68, SH3BP5, MMP1, TNC, INS, TNF, PRG4, ADAMTS4, MLLT1, MN1, INA, CALCA, PART1, AMD1, TRAF6, CD80, SST, SPP1, IL1B, MAPK14,
ARPP21, CYREN, PTPN1, CD63, TNKS2, KRT18, MIB1, ACAN, TGFB1, POMC, MLANA
